# WAY-625714

Organism: Homo sapiens
Source: Probes & Drugs

Targets (5):
- NPC1 (NPC intracellular cholesterol transporter 1): biochemical pActivity 5.45
- RAB9A (RAB9A, member RAS oncogene family): biochemical pActivity 5.5
- RORC (RAR related orphan receptor C): biochemical pActivity 4.45
- SMN1 (survival of motor neuron 1, telomeric): biochemical pActivity 4.7
- TP53 (tumor protein p53): biochemical pActivity 5.0
